# DIPHYLLIN

Organism: Homo sapiens
Source: DGIdb

Targets (4):
- GMNN (geminin DNA replication inhibitor): DTC
- IDH1 (isocitrate dehydrogenase (NADP(+)) 1): DTC
- NR2E3 (nuclear receptor subfamily 2 group E member 3): DTC
- TOP2A (DNA topoisomerase II alpha): DTC
